EFCAB14
Homo sapiens, miEAA, NPInter mature

microRNAs (13):
- hsa-miR-106a-3p
- hsa-miR-106b-3p
- hsa-miR-124-3p
- hsa-miR-142-3p
- hsa-miR-149-3p
- hsa-miR-17-3p
- hsa-miR-20a-3p
- hsa-miR-20b-3p
- hsa-miR-519d-3p
- hsa-miR-526b-3p
- hsa-miR-5590-3p
- hsa-miR-615-3p
- hsa-miR-93-3p
